Organism: Gallus gallus
Source: Gene Ontology annotations
Aspect: biological process
Evidence codes: IEA electronic annotation

Genes annotated directly: involved in, IEA (4):
- E2F3 (E2F transcription factor 3)
- MFN2 (mitofusin 2)
- PDCD4 (programmed cell death 4)
- SOD2 (superoxide dismutase 2, mitochondrial)

GO term: positive regulation of vascular associated smooth muscle cell apoptotic process
Any process that activates or increases the frequency, rate or extent of vascular associated smooth muscle cell apoptotic process.
Identifier: GO:1905461
Synonyms: positive regulation of vascular smooth muscle cell apoptotic process; positive regulation of VSMC apoptotic process; up regulation of vascular associated smooth muscle cell apoptotic process; up regulation of vascular smooth muscle cell apoptotic process; up regulation of VSMC apoptotic process; up-regulation of vascular associated smooth muscle cell apoptotic process
Parent terms: is a positive regulation of smooth muscle cell apoptotic process; is a regulation of vascular associated smooth muscle cell apoptotic process
Regulates: positively regulates vascular associated smooth muscle cell apoptotic process
